Organism: Mus musculus
Source: MSigDB 2026.2.Mm, Mammalian Phenotype Ontology

Members (144):
- Col17a1 (collagen, type XVII, alpha 1)
- Mfsd2a (MFSD2 lysolipid transporter A, lysophospholipid)
- Stat1 (signal transducer and activator of transcription 1)
- Abca1 (ATP-binding cassette, sub-family A member 1)
- Orai2 (ORAI calcium release-activated calcium modulator 2)
- Ip6k1 (inositol hexaphosphate kinase 1)
- Pgap3 (post-GPI attachment to proteins 3)
- Golga2 (golgin A2)
- Plcg2 (phospholipase C, gamma 2)
- Marco (macrophage receptor with collagenous structure)
- Sh3glb2 (SH3-domain GRB2-like endophilin B2)
- Smap1 (small ArfGAP 1)
- Pacsin1 (protein kinase C and casein kinase substrate in neurons 1)
- Eps15l1 (EGFR pathway substrate 15-like 1)
- Mmp24 (matrix metallopeptidase 24)
- Milr1 (mast cell immunoglobulin like receptor 1)
- Il36g (interleukin 36G)
- Cebpb (CCAAT/enhancer binding protein beta)
- Inpp5d (inositol polyphosphate-5-phosphatase D)
- Ormdl3 (ORM1-like 3 (S. cerevisiae))
- Cav1 (caveolin 1, caveolae protein)
- Ndst2 (N-deacetylase/N-sulfotransferase (heparan glucosaminyl) 2)
- Nod2 (nucleotide-binding oligomerization domain containing 2)
- Setd1a (SET domain containing 1A)
- Sh3bp2 (SH3-domain binding protein 2)
- Mex3b (mex3 RNA binding family member B)
- Stx3 (syntaxin 3)
- Plau (plasminogen activator, urokinase)
- Plaur (plasminogen activator, urokinase receptor)
- Bloc1s1 (biogenesis of lysosomal organelles complex-1, subunit 1)
- Klc1 (kinesin light chain 1)
- Ffar2 (free fatty acid receptor 2)
- Scarf1 (scavenger receptor class F, member 1)
- Cd47 (CD47 antigen (Rh-related antigen, integrin-associated signal transducer))
- Acot12 (acyl-CoA thioesterase 12)
- Lta (lymphotoxin A)
- Tbc1d24 (TBC1 domain family, member 24)
- Kif5a (kinesin family member 5A)
- Grk6 (G protein-coupled receptor kinase 6)
- Gab2 (growth factor receptor bound protein 2-associated protein 2)
- Nf1 (neurofibromin 1)
- Ap5z1 (adaptor-related protein complex 5, zeta 1 subunit)
- Fcer1g (Fc receptor, IgE, high affinity I, gamma polypeptide)
- Slc9a9 (solute carrier family 9 (sodium/hydrogen exchanger), member 9)
- Stim1 (stromal interaction molecule 1)
- Slc26a1 (solute carrier family 26 (sulfate transporter), member 1)
- Hap1 (huntingtin-associated protein 1)
- Siglec1 (sialic acid binding Ig-like lectin 1, sialoadhesin)
- Clic4 (chloride intracellular channel 4)
- Bloc1s4 (biogenesis of lysosomal organelles complex-1, subunit 4, cappuccino)
- Yif1b (Yip1 interacting factor homolog B (S. cerevisiae))
- Syk (spleen tyrosine kinase)
- Nckap1l (NCK associated protein 1 like)
- Cc2d2a (coiled-coil and C2 domain containing 2A)
- Clrn1 (clarin 1)
- Znfx1 (zinc finger, NFX1-type containing 1)
- Spic (Spi-C transcription factor (Spi-1/PU.1 related))
- Coro1a (coronin, actin binding protein 1A)
- Ighg2c (immunoglobulin heavy constant gamma 2C)
- Lrrk2 (leucine-rich repeat kinase 2)
- Stxbp2 (syntaxin binding protein 2)
- Pfn4 (profilin family, member 4)
- Tgm2 (transglutaminase 2, C polypeptide)
- Ston1 (stonin 1)
- Adora3 (adenosine A3 receptor)
- Lyst (lysosomal trafficking regulator)
- Fasl (Fas ligand)
- Cd209b (CD209b antigen)
- Ptprc (protein tyrosine phosphatase receptor type C)
- Slc12a2 (solute carrier family 12, member 2)
- Atm (ataxia telangiectasia mutated)
- Fcgr3 (Fc receptor, IgG, low affinity III)
- Ier3 (immediate early response 3)
- Tnf (tumor necrosis factor)
- Spred1 (sprouty protein with EVH-1 domain 1, related sequence)
- Bloc1s2 (biogenesis of lysosomal organelles complex-1, subunit 2)
- Lilrb4a (leukocyte immunoglobulin-like receptor, subfamily B, member 4A)
- Hck (Hck proto-oncogene, Src family tyrosine kinase)
- Kif5b (kinesin family member 5B)
- Fcgr1 (Fc receptor, IgG, high affinity I)
- Kif5c (kinesin family member 5C)
- Plaa (phospholipase A2, activating protein)
- Ptgdr (prostaglandin D receptor)
- Vps41 (VPS41 HOPS complex subunit)
- Rab27a (RAB27A, member RAS oncogene family)
- Kcnd3 (potassium voltage-gated channel, Shal-related family, member 3)
- Lat2 (linker for activation of T cells family, member 2)
- Padi4 (peptidyl arginine deiminase, type IV)
- Steap3 (STEAP family member 3)
- Cd44 (CD44 antigen)
- Csf2ra (colony stimulating factor 2 receptor, alpha, low-affinity (granulocyte-macrophage))
- Relb (Relb proto-oncogene, NFKB subunit)
- Prf1 (perforin 1 (pore forming protein))
- Clcn3 (chloride channel, voltage-sensitive 3)
- Rasl10b (RAS-like, family 10, member B)
- Gfi1 (growth factor independent 1 transcription repressor)
- Capg (capping actin protein, gelsolin like)
- Pla2g4a (phospholipase A2, group IVA (cytosolic, calcium-dependent))
- Btk (Bruton agammaglobulinemia tyrosine kinase)
- Rhoh (ras homolog family member H)
- Kit (Kit proto-oncogene receptor tyrosine kinase)
- Pten (phosphatase and tensin homolog)
- Arcn1 (archain 1)
- Elovl4 (ELOVL fatty acid elongase 4)
- Dym (dymeclin)
- Dusp1 (dual specificity phosphatase 1)
- Litaf (LPS-induced TN factor)
- Clec4n (C-type lectin domain family 4, member n)
- Anxa1 (annexin A1)
- Pak1 (p21 (RAC1) activated kinase 1)
- Ptx3 (pentraxin related gene)
- Synj1 (synaptojanin 1)
- Gpr107 (G protein-coupled receptor 107)
- Itgam (integrin alpha M)
- Stx11 (syntaxin 11)
- Cd36 (CD36 molecule)
- Muc5b (mucin 5, subtype B, tracheobronchial)
- Borcs6 (BLOC-1 related complex subunit 6)
- Ccr3 (C-C motif chemokine receptor 3)
- Trem2 (triggering receptor expressed on myeloid cells 2)
- Pfn3 (profilin 3)
- Pla2g3 (phospholipase A2, group III)
- Mrgprb2 (MAS-related GPR, member B2)
- Col13a1 (collagen, type XIII, alpha 1)
- Trib3 (tribbles pseudokinase 3)
- Lgals3 (lectin, galactose binding, soluble 3)
- Rab29 (RAB29, member RAS oncogene family)
- Ptgds (prostaglandin D2 synthase (brain))
- Ppfia3 (protein tyrosine phosphatase, receptor type, f polypeptide (PTPRF), interacting protein (liprin), alpha 3)
- Timd4 (T cell immunoglobulin and mucin domain containing 4)
- Vamp8 (vesicle-associated membrane protein 8)
- Tmem268 (transmembrane protein 268)
- Ticam1 (TIR domain containing adaptor molecule 1)
- Plpp6 (phospholipid phosphatase 6)
- Trpv2 (transient receptor potential cation channel, subfamily V, member 2)
- Mapkapk2 (MAP kinase-activated protein kinase 2)
- Mir142 (microRNA 142)
- Plp2 (proteolipid protein 2)
- Rasa4 (RAS p21 protein activator 4)
- Pla2g5 (phospholipase A2, group V)
- Vps13b (vacuolar protein sorting 13B)
- Abca13 (ATP-binding cassette, sub-family A member 13)
- Cd93 (CD93 antigen)
- Mfge8 (milk fat globule EGF and factor V/VIII domain containing)

Set: MP_ABNORMAL_VESICLE_MEDIATED_TRANSPORT
anomaly in the directed movement of substances, either within a vesicle or in the vesicle membrane, into, out of or within a cell
Exact source: MP:0008546
